Compound: POSACONAZOLE
Species: Homo sapiens
Database: Probes & Drugs

Targets (14):
- CYP51A1 (cytochrome P450 family 51 subfamily A member 1): biochemical pActivity 7.27
- CYP3A4 (cytochrome P450 family 3 subfamily A member 4): biochemical pActivity 6.82; cellular pActivity 7.3
- PTGS2 (prostaglandin-endoperoxide synthase 2): biochemical pActivity 5.48
- CYP51A: biochemical pActivity 6.88
- ABCG2 (ATP binding cassette subfamily G member 2 (JR blood group)): biochemical pActivity 5.22
- CYP2C9 (cytochrome P450 family 2 subfamily C member 9): biochemical pActivity 5.14
- CYP19A1 (cytochrome P450 family 19 subfamily A member 1): biochemical pActivity 5.08
- CYP51B: biochemical pActivity 7.14
- CYP11B2 (cytochrome P450 family 11 subfamily B member 2): biochemical pActivity 7.68
- CYP11B1 (cytochrome P450 family 11 subfamily B member 1): biochemical pActivity 6.51
- CYP17A1 (cytochrome P450 family 17 subfamily A member 1): biochemical pActivity 6.56
- CYP8B1 (cytochrome P450 family 8 subfamily B member 1): biochemical pActivity 5.42
- ABCB11 (ATP binding cassette subfamily B member 11): cellular pActivity 5.09
- ERG11: antagonist
